Organism: Canis lupus familiaris
Source: Gene Ontology annotations
Aspect: biological process
Evidence codes: IBA biological aspect of ancestor; IEA electronic annotation

Genes annotated directly (2):
- TIMELESS (timeless circadian regulator): involved in, IBA; IEA
- TIPIN (TIMELESS interacting protein): involved in, IBA; IEA

GO term: replication fork arrest
Any process that stops, prevents, or reduces the frequency, rate or extent of DNA replication by impeding the progress of the DNA replication fork. Replication fork arrest is one of the 'quality control' processes ensuring that DNA-dependent DNA replication occurs correctly. DNA replication fork arrest during DNA-dependent DNA replication is not known to occur outside of cases where a replication error needs to be prevented or corrected.
Identifier: GO:0043111
Synonyms: negative regulation of DNA replication at replication fork barrier; replication fork blocking; replication fork stalling
Parent terms: is a DNA-templated DNA replication maintenance of fidelity; is a negative regulation of DNA-templated DNA replication
